Gene list: 15682440-Table2
Species: Homo sapiens
Database: Harmonizome dataset GeneSigDB Published Gene Signatures
Study: PMID:15682440
Link: http://genesigdb.org/genesigdb/signaturedetail.jsp?signatureId=15682440-Table2
Set type: PubMedID
Association: gene-PubMedID associations by PubMedID of publication reporting gene signature
Measurement: association by data aggregation

Genes (38):
ANXA4, APOC1, C1QB, C1S, CCND1, CD99, COL1A2, COL4A1, CXCR4, DDIT4, DEGS1, DEPP1, FABP7, FN1, HLA-DMA, HLA-DPB1, HLA-DQB1, HLA-F, IGFBP3, IL32, INHBB, LAPTM5, LGALS1, LILRB1, LPCAT1,
NNMT, PFKP, PLIN2, RGS5, SLC39A14, TGFBI, TGM2, TIMP1, TMSB10, TYROBP, VEGFA, VIM, WHR1
